Organism: Mus musculus
Source: Mouse Genome Informatics, Mammalian Phenotype annotations of single-gene genotypes

Genes whose perturbation gives this phenotype (12):
- Prkg1 (protein kinase, cGMP-dependent, type I): Prkg1<tm2.1Naw>/Prkg1<tm2.1Naw> PMID:18443297
- Hbb-b1 (hemoglobin, beta adult major chain): Hbb-b1<MommeD7>/Hbb-b1<+> PMID:23040355; Hbb-b1<Rbc13>/Hbb-b1<+> PMID:23040355
- Ank1 (ankyrin 1, erythroid): Ank1<nb>/Ank1<nb> PMID:6763106
- Slc11a2 (solute carrier family 11 (proton-coupled divalent metal ion transporters), member 2): Slc11a2<mk>/Slc11a2<mk> PMID:5507573
- Hba (hemoglobin alpha chain complex): Hba<b2(th)>/Hba<+> PMID:630073
- Fbxo7 (F-box protein 7): Fbxo7<tm1a(EUCOMM)Wtsi>/Fbxo7<tm1a(EUCOMM)Wtsi> PMID:30840666
- Cd24a (CD24a antigen): Cd24a<tm1Pjln>/Cd24a<tm1Pjln> PMID:9028339
- Spta1 (spectrin alpha, erythrocytic 1): Spta1<sph-ha>/Spta1<sph-ha> PMID:6763106; Spta1<sph-ha>/Spta1<+>; Spta1<sph>/Spta1<sph> PMID:6763106
- Nmnat3 (nicotinamide nucleotide adenylyltransferase 3): Nmnat3<Gt(3020)Tgen>/Nmnat3<Gt(3020)Tgen> PMID:24739386
- Prkag1 (protein kinase, AMP-activated, gamma 1 non-catalytic subunit): Prkag1<tm1.2Mfor>/Prkag1<tm1.2Mfor> PMID:20881209
- Sptb (spectrin beta, erythrocytic): Sptb<ja>/Sptb<ja> PMID:6763106; Sptb<ja>/Sptb<+> PMID:9373273
- Pklr (pyruvate kinase liver and red blood cell): Pklr<char4>/Pklr<char4> PMID:17466543; Pklr<slc>/Pklr<slc> PMID:17466543

Phenotype: increased erythrocyte clearance
increased elimination of aging erythrocytes from the body by autoregulatory mechanisms, often expressed as half-life
Identifier: MP:0010035
Synonyms: increased RBC clearance; increased red blood cell clearance
Parent terms: is a abnormal erythrocyte clearance
